# Endonuclease Activity (GO:0004519)

Organism: Homo sapiens
Source: Enrichr library GO Molecular Function 2026
Set type: genes annotated to a Gene Ontology molecular function
Resource: http://www.geneontology.org/

Genes (66):
- OGG1 (8-oxoguanine DNA glycosylase)
- STK31 (serine/threonine kinase 31)
- RAG1 (recombination activating 1)
- FASTKD5 (FASTK mitochondrial RNA regulator 5)
- PPP1R8 (protein phosphatase 1 regulatory subunit 8)
- PMS2 (PMS1 homolog 2, mismatch repair system component)
- DIS3 (DIS3 exosome endoribonuclease and 3'-5' exoribonuclease)
- ZC3H12A (zinc finger CCCH-type containing 12A)
- ENDOU (endonuclease, poly(U) specific)
- REXO4 (RNA exonuclease 4)
- MBD4 (methyl-CpG binding domain 4, DNA glycosylase)
- PIWIL1 (piwi like RNA-mediated gene silencing 1)
- ZC3H12C (zinc finger CCCH-type containing 12C)
- N4BP2 (NEDD4 binding protein 2)
- ERCC5 (ERCC excision repair 5, endonuclease)
- ZC3H12B (zinc finger CCCH-type containing 12B)
- SMG6 (SMG6 nonsense mediated mRNA decay factor)
- ANKLE1 (ankyrin repeat and LEM domain containing 1)
- APEX1 (apurinic/apyrimidinic endodeoxyribonuclease 1)
- EXOG (exo/endonuclease G)
- AGO4 (argonaute RISC component 4)
- DICER1 (dicer 1, ribonuclease III)
- TSNAX (translin associated factor X)
- RNASET2 (ribonuclease T2)
- AGO2 (argonaute RISC catalytic component 2)
- EME2 (essential meiotic structure-specific endonuclease subunit 2)
- SLFN13 (schlafen family member 13)
- RNASEL (ribonuclease L)
- ZC3H12D (zinc finger CCCH-type containing 12D)
- BIVM (basic, immunoglobulin-like variable motif containing)
- LACTB2 (lactamase beta 2)
- TATDN1 (TatD DNase domain containing 1)
- ENDOG (endonuclease G)
- ELAC2 (elaC ribonuclease Z 2)
- APLF (aprataxin and PNKP like factor)
- CPSF3 (cleavage and polyadenylation specific factor 3)
- AGO1 (argonaute RISC component 1)
- PNKP (polynucleotide kinase 3'-phosphatase)
- ERN2 (endoplasmic reticulum to nucleus signaling 2)
- KHNYN (KH and NYN domain containing)
- FEN1 (flap structure-specific endonuclease 1)
- ANKZF1 (ankyrin repeat and zinc finger peptidyl tRNA hydrolase 1)
- PIWIL4 (piwi like RNA-mediated gene silencing 4)
- ZRANB3 (zinc finger RANBP2-type containing 3)
- SLFN14 (schlafen family member 14)
- SETMAR (SET and mariner transposase domain methyltransferase)
- NOB1 (NIN1 (RPN12) binding protein 1 homolog)
- YBEY (ybeY metalloendoribonuclease)
- RPS3 (ribosomal protein S3)
- RNASEK (ribonuclease K)
- PIWIL2 (piwi like RNA-mediated gene silencing 2)
- AGO3 (argonaute RISC catalytic component 3)
- ERN1 (endoplasmic reticulum to nucleus signaling 1)
- MBLAC1 (metallo-beta-lactamase domain containing 1)
- PIWIL3 (piwi like RNA-mediated gene silencing 3)
- MRE11 (MRE11 double strand break repair nuclease)
- NME1 (NME/NM23 nucleoside diphosphate kinase 1)
- RCL1 (RNA terminal phosphate cyclase like 1)
- NYNRIN (NYN domain and retroviral integrase containing)
- MUS81 (MUS81 structure-specific endonuclease subunit)
- INTS11 (integrator complex subunit 11)
- DCLRE1C (DNA cross-link repair 1C)
- ANG (angiogenin)
- NTHL1 (nth like DNA glycosylase 1)
- ERCC4 (ERCC excision repair 4, endonuclease catalytic subunit)
- SND1 (staphylococcal nuclease and tudor domain containing 1)
